Organism: Homo sapiens
Source: Gene Ontology annotations
Aspect: biological process
Evidence codes: IEA electronic annotation; TAS traceable author statement

Genes annotated directly (2):
- NMRK1 (nicotinamide riboside kinase 1): involved in, TAS; IEA
- NMRK2 (nicotinamide riboside kinase 2): involved in, TAS; IEA

Genes annotated directly: involved in, TAS (10):
CD38 NAXD PARP10 SLC25A51 NAMPT NUDT12 NNMT PARP16 PARP9 SLC5A8

GO term: nicotinate metabolic process
The chemical reactions and pathways involving nicotinate.
Identifier: GO:1901847
Synonyms: nicotinate metabolism
Parent terms: is a alkaloid metabolic process; is a monocarboxylic acid metabolic process; is a pyridine-containing compound metabolic process
